# cellular response to UV-B

Organism: Canis lupus familiaris
Source: Gene Ontology annotations
Aspect: biological process
Evidence codes: IEA electronic annotation; ISS sequence or structural similarity

Any process that results in a change in state or activity of a cell (in terms of movement, secretion, enzyme production, gene expression, etc.) as a result of a UV-B radiation stimulus. UV-B radiation (UV-B light) spans the wavelengths 280 to 315 nm.

Genes annotated directly (1):
- DSG1 (desmoglein 1): involved in, IEA; ISS

Genes annotated directly: involved in, IEA (5):
NLRP1 STK11 MAP3K20 CRIP1 MFAP4

Identifier: GO:0071493
Synonyms: cellular response to medium wave ultraviolet light stimulus; cellular response to medium wave ultraviolet radiation stimulus; cellular response to UV-B light stimulus; cellular response to UV-B radiation stimulus; cellular response to UVB light stimulus; cellular response to UVB radiation stimulus
Parent terms: is a response to UV-B; is a cellular response to UV
